GO term: oligosaccharyltransferase complex A
Species: Macaca mulatta
Database: Gene Ontology annotations
Description: An oligosaccharyltransferase complex that contains STT3A as the catalytic subunit.
Identifier: GO:0160226
Synonyms: OST-A
Parent terms: is a oligosaccharyltransferase complex
Aspect: cellular component
Evidence codes: IEA electronic annotation

Genes annotated directly: part of, IEA (8):
RPN2, KRTCAP2, TMEM258, OST4, DAD1, OSTC, RPN1, STT3A
